Organism: Homo sapiens
Source: DSigDB
Evidence: approved drug, ChEMBL activity

Targets (7):
- NFE2L2 (NFE2 like bZIP transcription factor 2): Potency 259.3 nM; Potency 183.6 nM; Potency 27306.0 nM
- NPSR1 (neuropeptide S receptor 1): Potency 2511.9 nM
- RORC (RAR related orphan receptor C): Potency 16785.5 nM
- AR (androgen receptor): Potency 1584.9 nM
- CYP3A4 (cytochrome P450 family 3 subfamily A member 4): Potency 15848.9 nM
- ALDH1A1 (aldehyde dehydrogenase 1 family member A1): Potency 31622.8 nM
- ERG (ETS transcription factor ERG): Potency 25118.9 nM

Compound: Medroxyprogesterone acetate
